# SNAPC5 (small nuclear RNA activating complex polypeptide 5)

Organism: Homo sapiens
Source: ChEA3 tissue library, heart
Content: genes co-expressed with the factor in samples of this tissue

Co-expressed genes (300):
COX20, PSMD7, GPS2, NUDT7, MED11, MDP1, ABHD11, LSM1, ARIH2, KIF9, IK, METTL17, C6orf47, MED4, NSFL1C, THTPA, ZBED1, AKTIP, CBY1, RBFA, MRPS31, RP13-512J5.1, INTS12, RITA1, MRPL36,
ZNF32, POLR1H, AK1, MRPS2, LGALS9, LAP3, MTLN, CALM1, ZDHHC4, NDUFV2P1, RNF166, CIBAR1, NAA60, AAMDC, EMG1, POLDIP2, RPS2P32, MIPEP, COA6, IQSEC3, CELF6, RP11-949J7.8, TZMP1, ABHD16A, OAS1,
ZNF174, SLC38A3, RAI2, AP4B1, GABARAP, BPHL, VXN, SERGEF, MRPL46, PIGBOS1, MSH5-SAPCD1, ATP6V0E2, OGFOD2, UBE2L3, ADIRF, ZSWIM9, CWC15, KIAA0040, PRR34, GBGT1, RP11-96A1.4, EEF2KMT, MPEG1, ZNF404, GFOD3P,
AP003419.11, PINK1, NINJ2, NUDT14, SLC25A18, CPT2, NOL12, TCP10L, CCDC32, TMEM139, PPIE, HSD17B3, RP3-461F17.3, GOLGA7B, ERVK3-1, IDS, RPL23AP1, SETD9, ERVMER34-1, SYNM, PRPF18, MISFA, TGFBR3L, C1QTNF9, NEURL4,
MBLAC1, RGS5, RP11-111F5.5, METTL21EP, AC097374.2, ACAA1, SENP8, EOLA1, OVCA2, SIGLEC16, GCSHP5, CTXND1, AP000347.4, MRPS9, CTD-3088G3.8, RNASE4, CENPBD1P, OPLAH, CD48, CD33, AARSD1, SPNS3, ST7, BRMS1L, ZNF883,
TIRAP, EIF4ENIF1, EEF1D, CERS6, KIZ, ANXA2R, IGSF22, IFNAR2, GPN1, APOBEC3A, UCHL3, C1QTNF9B, EHHADH, TICAM2, OR7E47P, ZNF337, RP11-106M3.2, ZC3H10, SULT1A4, FCGR1A, TTC4, REP15, RAB28P5, UGT2B4, ZNF550,
TMEM128, CT62, GRIP2, ACTG1P17, BLNK, PZP2P, JMJD8, FTCDNL1, RP11-574E24.3, RP11-504P24.3, WDR77, GPR132, RP11-108M9.5, TRAF3IP3, GFER, NRN1L, ZNF57, RP11-104G3.2, LINC02881, PPP1R2, RP11-434D12.1, VPS11, NUDT3, CYP4F35P, SMIM10L2B,
PIK3R6, RPS9P1, SSPN, PDXDC1, SULT1A3, TTC36, ZNF512, PSMB9, LRRC77P, ENDOU, TLR2, TMEM256, YTHDF3, DHRS4, HCG27, CHTOP, SYNJ2BP-COX16, RPL23AP49, RASA4CP, IL2RA, IGKC, PAIP2, HCAR3, GABARAPL1, ZFP92,
PHKG2, HLA-J, SPAAR, TRDC, ACOT6, TSTD3P, MEI4, LRTM3, PLA2G15, CTD-2666L21.1, AGAP4, RNASE2, RP11-574K11.31, PRKRA, CPO, RIOX1, GCSHP3, ADAP2, HOXA4, GLUD1P3, AC010731.4, CALHM6, RP11-96L14.7, ILK, ACR,
ADAD2, ATG101, ADGRG3, MOSMO, CCDC13, SMIM2, NANOS1, RP11-795F19.5, C14orf93, NT5DC1, OSGEPL1, C10orf143, RP11-903H12.5, HCAR2, BBS12, CBR3, TIMM23B, CCL3, RP11-6L6.2, TDH, PLA2G4E, RP11-274B21.12, RHBDL2, KCNE3, SKOR1,
Z97634.3, AGAP10P, LRRC37A6P, AC093642.5, ANKRD20A7P, SIGLEC11, BCAS1, FLVCR2, LILRA3, KDM4D, PVRIG, SEC16B, CD27, PDPR, RP11-134G8.6, TMEM265, AGAP12P, WASHC2EP, PGAM2, RP3-454G6.2, RP1-302G2.5, MANEAL, RP11-213G2.1, SCAMP1, CCNQ,
SYNPR, HLA-K, RPL23AP87, FAM151A, CCDC192, LRCOL1, LILRA6, BMS1P3, RP11-204M4.2, CSPG4P13, INCA1, RP11-755J8.1, TRGV3, VDAC1P8, RP11-81A22.5, FAM86EP, SULT1A2, MS4A15, HSD17B13, CCM2L, RNASE7, TEX12, C20orf204, TPH1, TSLP
